500 genes up-regulated by SARS-CoV-2 in human H1299 cells at 4h from GSE148729 untreated
Homo sapiens, Enrichr library COVID-19 Related Gene Sets 2021

Study: GSE148729
Set type: gene sets from coronavirus studies: infection signatures, host interactors and screen hits
Resource: https://maayanlab.cloud/covid19/

Genes (489):
AANAT AAR2 ABCB1 ABHD2 ACOX3 ACTB ACTG1 ACTN4 ADAM19 ADAMTS1 ADAT3 ADCK2 ADO ADRA2C ADRM1 AFF4 AKAP12 AKAP5 AKAP8 AKIRIN1 AKR7A3 ALYREF AMOTL1 AMOTL2 ANGPTL4
ARAP2 ARHGAP31 ARHGDIA ARHGEF37 ARL14 ARL4C ARMCX4 ARPC4 ASB6 ATF5 ATXN1L AVPI1 B3GAT3 B3GNT5 B4GALT5 BARX2 BATF2 BAZ2B BCAR1 BCAR3 BCKDHA BCL7B BCL7C BDNF BIRC3
BLMH BLOC1S4 BLVRB BNC1 BTN2A1 C1QTNF2 CALR CAMSAP1 CAP1 CCDC43 CCDC47 CCDC71L CCDC85B CCDC86 CCND1 CCND3 CD83 CDC25A CDC37 CDC42EP2 CDC42SE1 CDCP1 CDKN1A CEBPD CEP170B
CERS1 CHD4 CHST3 CHSY1 CLTB CMC1 CMTM3 CMTM6 CNN2 CNOT12 CNST COL6A1 CORO1C CREM CSGALNACT2 CSRNP1 CTSL CXCL1 CXCL2 DAPK3 DDIAS DDX19A DDX3X DENND5B DGKG
DHCR24 DIDO1 DIS3 DLC1 DNAJB2 DNAJC5 DNAJC7 DNAJC9 DNAL1 DND1 DNMBP DNTTIP2 DOHH DTX2 DUSP1 DUSP2 DUSP5 DUSP7 ECE1 EEIG1 EFHD2 EFNB2 EGR1 EHD1 EIF1
EIF3CL EIF4H ELL2 ENC1 ENTPD7 EPHA2 ERCC1 ERN1 ERRFI1 ETS1 ETV3 EWSR1 F2RL1 F8A3 FAAP24 FAM131C FAM168B FBLIM1 FBXL15 FEM1A FEN1 FERMT2 FGF5 FHDC1 FHL2
FHOD1 FJX1 FLNA FLNC FOSL1 FOSL2 FOXA1 FOXC1 FOXD1 FSCN1 FUBP3 FURIN FXR2 FZD9 G0S2 GADD45A GAPDH GBX2 GCNT2 GEM GFI1 GJC1 GLIPR1 GLIS2 GNA11
GNA12 GNB2 GNL1 GNL2 GOLGA6L4 GOLGA8T GPAT4 GPATCH4 GPRIN1 GRAMD1B GRINA GSTM4 GTF2F1 GTPBP4 HAS3 HBEGF HDAC9 HDHD3 HIC1 HLA-E HMGA1 HMOX1 HOXC10 HOXC8 HS3ST3A1
HS6ST1 ICAM1 IER2 IER3 IFFO2 IFIT1 IFNGR2 IL17RA IL1RAP IL27RA IL4R IL6R IRGQ ISG20L2 ISY1-RAB43 ITGA5 ITGB1 ITPKC ITPRIPL1 JMJD6 JUN JUNB KCNH2 KCTD10 KCTD11
KCTD13 KHSRP KIF3B KIFC3 KLF4 KLF6 KLHL18 KLHL42 LAMC2 LHX2 LIF LIMA1 LIMD1 LIMK1 LLPH LMTK2 LOC102724560 LRP12 LRRC73 LRRIQ3 LRWD1 LUZP1 LYAR M6PR MAFF
MAFG MAGEA12 MAGEA2 MAK16 MALSU1 MAP2K3 MAP3K14 MAP3K2 MAP3K4 MAP7 MAP7D1 MAPKBP1 MAPRE3 MARCKSL1 MCTP1 MED10 MEX3A MIEF1 MLF2 MMP14 MMP16 MOB4 MSX1 MUC3A MUL1
MYBL2 MYC MYH9 MYLK2 NAB2 NACC1 NAP1L5 NCDN NCS1 NECAP1 NEDD4 NEFM NFKB1 NFKBIA NFKBIB NFKBIE NFYA NLRP3 NOCT NOL10 NR4A1 NR4A3 NRIP3 NSUN2 NUAK1
NUAK2 NUCLEOLIN NUDT18 ORAI2 ORC1 OSGIN1 OSTF1 OSTM1 PA2G4 PALM3 PANX1 PBDC1 PCDHGC4 PDAP1 PEG10 PHC2 PHLDA1 PIK3CD PLAUR PLEK2 PLEKHG2 PLK2 PLP2 PMEPA1 PMF1-BGLAP
POFUT1 POP1 PPAN PPARGC1B PPIF PPP1R18 PRICKLE3 PRKACA PROB1 PRPF4 PSMD13 PTBP1 PTMS PTN PTX3 PURB PVR PXDC1 RAB35 RAB7A RAPGEF6 RASSF3 RCAN1 RELB RELT
RGS3 RHBDD2 RIPK4 RMDN3 RNF145 RNF25 RNF40 RRAD RRBP1 RRP7A RRS1 RUNX1 RYBP SACK1G SAFB SAMD4B SART1 SCPEP1 SDC4 SEMA3C SERPINA1 SERPINB8 SERPINE1 SERTAD1 SF1
SF3B2 SFXN5 SGMS2 SH2B3 SH3GL1 SHB SHISA8 SHROOM3 SIK2 SLC16A13 SLC25A25 SLC25A32 SLC28A2 SLC2A3 SLC35G2 SLC6A6 SMIM11B SMN2 SMPD2 SMTN SNRPB SNX8 SOCS2 SOWAHC SOX9
SPATA2L SPEN SPHK1 SQSTM1 SRPRA SRXN1 ST3GAL4 STC1 STK38L STX18 SUN3 SUPT5H SURF6 SUSD6 SYAP1 SYN1 SYNGR1 SZRD1 TAB2 TADA2B TAGLN2 TAOK2 TBC1D3I TBX20 TDG
TEN1 TFPI2 TGFA TGFB1 THSD1 TICAM1 TIGD5 TIMP1 TMED9 TMEM158 TMX4 TNC TNFAIP2 TNFAIP3 TNFRSF10A TNFRSF12A TNRC6A TOMM34 TOP1 TOR1AIP1 TOR4A TP53BP2 TPGS1 TPM2 TPM3
TPM4 TRAF1 TRAPPC2L TRAPPC9 TRIB3 TRIM26 TRIM38 TRIM44 TRIM47 TSPAN9 TTYH3 TUBB2A TXLNA UBE2O UBE2Q1 VASP VDR VGF VPS37B WDR1 WNT3 WNT9A WTIP YBX1 YKT6
ZACN ZFP36L1 ZFP91 ZNF189 ZNF229 ZNF316 ZNF335 ZNF552 ZNF609 ZNF658 ZNF697 ZNF774 ZNF800 ZYX
